Generation of second messenger molecules
Homo sapiens, Harmonizome dataset Reactome Pathways 2024

Link: https://reactome.org/PathwayBrowser/#/R-HSA-202433
Set type: pathway
Association: protein-pathway associations from curated pathways
Measurement: association by literature curation

Genes (35):
- PAK3 (p21 (RAC1) activated kinase 3)
- FYB1 (FYN binding protein 1)
- HLA-DRB4 (major histocompatibility complex, class II, DR beta 4)
- HLA-DQB1 (major histocompatibility complex, class II, DQ beta 1)
- PAK2 (p21 (RAC1) activated kinase 2)
- PLCG1 (phospholipase C gamma 1)
- PLCG2 (phospholipase C gamma 2)
- HLA-DPB1 (major histocompatibility complex, class II, DP beta 1)
- HLA-DRB5 (major histocompatibility complex, class II, DR beta 5)
- ITK (IL2 inducible T cell kinase)
- ZAP70 (zeta chain of T cell receptor associated protein kinase 70)
- CD3D (CD3 delta subunit of T-cell receptor complex)
- NCOR2 (nuclear receptor corepressor 2)
- HLA-DPA1 (major histocompatibility complex, class II, DP alpha 1)
- PAK1 (p21 (RAC1) activated kinase 1)
- LCP2 (lymphocyte cytosolic protein 2)
- WAS (WASP actin nucleation promoting factor)
- CD101 (CD101 molecule)
- CD3E (CD3 epsilon subunit of T-cell receptor complex)
- CD4 (CD4 molecule)
- HLA-DRB3 (major histocompatibility complex, class II, DR beta 3)
- VASP (vasodilator stimulated phosphoprotein)
- HLA-DQA1 (major histocompatibility complex, class II, DQ alpha 1)
- HLA-DQB2 (major histocompatibility complex, class II, DQ beta 2)
- GRAP2 (GRB2 related adaptor protein 2)
- ENAH (ENAH actin regulator)
- HLA-DRB1 (major histocompatibility complex, class II, DR beta 1)
- LAT (linker for activation of T cells)
- LCK (LCK proto-oncogene, Src family tyrosine kinase)
- NCK1 (NCK adaptor protein 1)
- CD3G (CD3 gamma subunit of T-cell receptor complex)
- CD247 (CD247 molecule)
- HLA-DQA2 (major histocompatibility complex, class II, DQ alpha 2)
- HLA-DRA (major histocompatibility complex, class II, DR alpha)
- EVL (Enah/Vasp-like)
